Organism: Homo sapiens
Source: Harmonizome dataset Reactome Pathways 2014
Set type: pathway

Genes (32):
APEX1 CDC45 DNA2 FEN1 GINS1 GINS2 GINS4 LIG1 MCM2 MCM3 MCM4 MCM5 MCM6 MCM7 MCM8 PCNA POLA1 POLA2 POLD1 POLD2 POLD3 POLD4 PRIM1 PRIM2 RFC1
RFC2 RFC3 RFC4 RFC5 RPA1 RPA2 RPA3

Gene set: DNA strand elongation
The DNA metabolic process in which a DNA strand is synthesized by adding nucleotides to the 3' end of an existing DNA stand. (Gene Ontology, GO_0022616)
Link: http://www.reactome.org/PathwayBrowser/#/R-HSA-69190
